# decreased brown adipose tissue mass

Organism: Mus musculus
Source: Mouse Genome Informatics, Mammalian Phenotype annotations of single-gene genotypes

decreased physical bulk or volume of brown adipose tissue

Genes whose perturbation gives this phenotype (18):
- Pparg (peroxisome proliferator activated receptor gamma): Pparg<tm1Auw>/Pparg<tm1Auw> PMID:14603033
- Cidea (cell death-inducing DNA fragmentation factor, alpha subunit-like effector A): Cidea<tm1Pli>/Cidea<tm1Pli> PMID:12910269
- Ces1g (carboxylesterase 1G): Ces1g<tm1Reli>/Ces1g<tm1Reli> PMID:22806626
- Lgals12 (lectin, galactose binding, soluble 12): Lgals12<tm1Ftl>/Lgals12<tm1Ftl> PMID:21969596
- Htr2c (5-hydroxytryptamine (serotonin) receptor 2C): Htr2c<tm1Knk>/Y PMID:19036977
- Lpin1 (lipin 1): Lpin1<fld>/Lpin1<fld> PMID:10884287; Lpin1<fld-2J>/Lpin1<fld-2J> PMID:11138012
- Acer1 (alkaline ceramidase 1): Acer1<tm1a(EUCOMM)Wtsi>/Acer1<tm1a(EUCOMM)Wtsi> PMID:27126290
- Lncenc1 (long non-coding RNA, embryonic stem cells expressed 1): Lncenc1<em1Smoc>/Lncenc1<em1Smoc> PMID:33059001; Lncenc1<em2Smoc>/Lncenc1<em2Smoc> PMID:33059001
- Apmap (adipocyte plasma membrane associated protein): Apmap<tm1.2Jgbs>/Apmap<tm1.2Jgbs> PMID:28559441
- Adipor2 (adiponectin receptor 2): Adipor2<tm1Dgen>/Adipor2<tm1Dgen> PMID:17327425
- Apoe (apolipoprotein E): Apoe<tm1Unc>/Apoe<tm1Unc> PMID:10684907
- Itprid2 (ITPR interacting domain containing 2): Itprid2<tm1Sawa>/Itprid2<tm1Sawa> PMID:19156225
- Gpd2 (glycerol phosphate dehydrogenase 2, mitochondrial): Gpd2<tm1Tka>/Gpd2<tm1Tka> PMID:12960027
- Nr2c2 (nuclear receptor subfamily 2, group C, member 2): Nr2c2<tm1Amj>/Nr2c2<tm1Amj> PMID:20864514
- Dok1 (docking protein 1): Dok1<tm1Yyam>/Dok1<tm1Yyam> PMID:18204460
- Lclat1 (lysocardiolipin acyltransferase 1): Lclat1<tm1Yugs>/Lclat1<tm1Yugs> PMID:20674860
- Sertad2 (SERTA domain containing 2): Sertad2<Gt(OST98734)Lex>/Sertad2<Gt(OST98734)Lex> PMID:23291629
- Akt2 (Akt serine/threonine kinase 2): Akt2<tm1Rsg>/Akt2<tm1Rsg> PMID:12843127

Identifier: MP:0014169
Synonyms: decreased BAT mass; reduced brown adipose tissue mass
Parent terms: is a abnormal brown adipose tissue mass
